Transcription factor: ZNF718 (zinc finger protein 718)
Species: Homo sapiens
Database: ChEA3 tissue library, lung
Content: genes co-expressed with the factor in samples of this tissue

Co-expressed genes (300):
PPP1R2P1, RP11-495P10.10, RP11-206L10.8, AC090958.5, CD99P1, HCG27, SLC71A3P, ALG10, AC092835.2, PKD1L3, PZP2P, ABHD16A, BMS1P4, RP11-553K23.2, RP11-407P15.1, RP11-335G20.7, FAM187B2P, SEPTIN14P19, DPYS, ACSM5P1, ALG1L2, GLYATL1, TMED11P, ENPP7P5, RP11-403I13.4,
PDZK1P1, CTD-2285G11.1, TRGV1, STRIP1, CCDC196, H1-12P, TSSK1B, TAS2R12P, CTC-312O10.2, RSU1P3, RP11-403I13.9, MYH7, RP11-586K12.13, PFN1P4, RP11-686G8.1, MRPL35P3, LINC00674, WASHC2FP, COX7BP2, RP5-937E21.8, OR52V1P, TPBGL, AC090774.2, RPL23AP34, RP11-645C24.4,
INHCAP, CASP8AP2, RP11-166N6.3, TRIM26BP, RPL23AP51, PLGLB2, RP11-360D2.1, RP11-382B18.5, GOLGA8M, RP11-84A14.6, FAM74A3, AC005779.2, ANKRD18CP, FAM238A, IFITM4P, FAM25A, OR6U2P, MUC22, RP11-213G2.1, XXBAC-BPG32J3.20, HCG22, RP11-741G21.1, GPR79P, DEFB109B, RP11-505K9.4,
ADAM21, LGALS9DP, AC007283.4, PPP1R2, RP11-605P22.1, REG3G, RP11-848G14.2, RP11-131M6.1, PTP4A1P6, RP13-210D15.4, RP13-33H18.1, RP11-1281K21.2, OR52H2P, CYP4A26P, RP11-343C2.9, RP11-346M5.1, RP11-15B24.3, RP11-481L19.3, RP11-672F9.1, AC131097.4, CLDN34, BMS1P7, XX-FW81066F1.2, RP11-402G3.3, RP13-228J13.10,
AC055876.1, RP11-477J21.2, RP11-402G3.5, SPINK7, AC004381.8, RP11-322N21.2, SYNJ2BP-COX16, AC007272.3, RP11-481L19.2, RP3-511B24.5, BCRP1, RBBP4P2, RP11-368M16.7, FAM25BP, PFN1P3, STPG4, BMS1P21, NIPA2P1, MED28P8, RP11-508N22.9, RP11-613H2.1, OR5E1P, BP-2171C21.2, OR5BK1P, ENPP7P4,
RP11-727A23.8, RP11-644F5.15, RP11-100G15.12, CTC-250P20.2, GRIFIN, OR2A1, OR2A42, OR10AB1P, USP10, FXYD6-FXYD2, AC009120.3, OR56B4, OOSP1, OR5BT1P, PAIP2, GS1-124K5.8, ZNF267, RP11-23J9.7, OR6E1P, RP11-50E11.2, RP11-322E11.6, OR7E101P, VENTXP6, YTHDF3, RP11-346J10.2,
RP11-113C12.4, AL450992.6, RP11-303G3.6, PFN1P8, CH17-472G23.2, RP1-172H20.4, RP13-210D15.9, PRR13P1, MRPS6P2, PLGLA, MBL3P, DPPA2P4, KRT18P60, OR8T1P, RP11-690I21.3, ARMH4, PIK3R6, RPS4XP16, RNASE3, CDRT15, AQP2, RHOXF1P1, IGHE, RP11-15H20.8, ETDB,
RP5-1173I20.1, ENPP7P1, AC073464.7, RP11-81A22.5, PCBP2P1, PARGP1, GPAA1P1, ZNF705A, LY6L, RP11-353N4.5, ENPP7P7, RP11-192N10.2, CCL27, SIGLEC22P, EEF1DP7, HMGN2P28, RP11-343C2.7, AC006116.20, RP11-403P17.5, RP11-157L3.6, RP13-644M16.4, PGBD4P3, RP3-465N24.5, RP11-274B21.13, PRIM2,
AGAP13P, EIF4ENIF1, PPP1R2P4, RP11-340E6.1, ANTXRLP1, CTD-2649C14.1, RP11-74M13.5, RP11-752G15.4, FAM91A3P, RP11-506K19.1, SPATA20P1, OR5BA1P, RP11-1305N21.3, RNF186, AC010642.2, CTB-161M19.2, TNNI3K, AC093063.2, ANKRD62P1, C14orf180, RP11-231C14.6, PYY2, CLEC19A, ENPP7P14, AC073135.8,
CICP6, RP11-1280N14.3, ZDHHC4P1, CTC-527H23.1, UGT2B10, CYP2G1P, PDXDC2P, TUBA3E, PDE4DIPP4, RP11-27I1.4, KRT8P47, RNASE2, ESRRAP2, RP11-454P7.3, AC018735.1, LRRC37A6P, C3orf86P, RP11-123K3.4, FAM151A, NUP210P3, RP11-834C11.7, NUS1P2, BPIFB9P, CSPG4P5, RP11-576N17.3,
VPS11, CCDC18, AP005242.1, PSPC1P1, OR2C3, FAM86FP, AC018804.6, SMURF2P1, CTD-2207L17.1, RP11-551L14.8, PFN1P6, DEFB109A, TDH, ULK4P2, NPPA, SVIL2P, CR848007.2, SUGT1P3, TUBA3D, AC245100.1, C5orf67, SUGT1P2, RAB28P5, CSPG4P13, CTD-2313N18.7,
KRTAP5-2, CTD-2562G15.2, AL365273.1, RP11-986G18.3, RP11-453E17.3, GOLGA8O, BMS1P3, NBPF7P, RP11-23J9.6, RP11-369J21.13, ANKRD20A17P, AF011889.5, HMGN2P20, RP11-184J23.2, GJA9, RP4-614O4.11, CH17-385C13.2, AC243587.1, HMGN2P5, SEC22B, OR2A4, ACKR5, CLCP1, NOL12, LINC02881
